Organism: Macaca mulatta
Source: Gene Ontology annotations
Aspect: biological process
Evidence codes: IEA electronic annotation

Genes annotated directly (1):
- CYP11B2 (cytochrome P450 family 11 subfamily B member 2): involved in, IEA

GO term: regulation of blood volume by renal aldosterone
The process in which the hormone aldosterone decreases the rate of diuresis and natriuresis resulting in increased blood volume.
Identifier: GO:0002017
Synonyms: aldosterone mediated regulation of blood volume; renal regulation of blood volume by aldosterone
Parent terms: is a regulation of systemic arterial blood pressure by hormone; is a positive regulation of systemic arterial blood pressure
